# Cra iModulon

Organism: Escherichia coli K-12 MG1655
Source: iModulonDB, dataset precise815
Method: independent component analysis of an RNA expression compendium
Expression variance explained: 0.44%

Member genes:
- cra (b0080): DNA-binding transcriptional dual regulator Cra [Transcription]
- adhE (b1241): aldehyde-alcohol dehydrogenase [Energy production and conversion]
- ppsA (b1702): phosphoenolpyruvate synthetase [Carbohydrate transport and metabolism]
- psuG (b2165): pseudouridine-5'-phosphate glycosidase [Secondary metabolites biosynthesis, transport, and catabolism]
- psuK (b2166): putative pseudouridine kinase [Carbohydrate transport and metabolism]
- fruA (b2167): fructose-specific PTS multiphosphoryl transfer protein FruA [Carbohydrate transport and metabolism]
- fruK (b2168): 1-phosphofructokinase [Nucleotide transport and metabolism]
- fruB (b2169): fructose-specific PTS multiphosphoryl transfer protein FruB [Carbohydrate transport and metabolism]
- fbaA (b2925): fructose-bisphosphate aldolase class II [Nucleotide transport and metabolism]
- pgk (b2926): phosphoglycerate kinase [Nucleotide transport and metabolism]
- epd (b2927): D-erythrose-4-phosphate dehydrogenase [Coenzyme transport and metabolism]
- nirB (b3365): nitrite reductase catalytic subunit NirB [Energy production and conversion]
- nirD (b3366): nitrite reductase subunit NirD [Inorganic ion transport and metabolism]
- gpmM (b3612): 2,3-bisphosphoglycerate-independent phosphoglycerate mutase [Nucleotide transport and metabolism]
- fbp (b4232): fructose-1,6-bisphosphatase 1 [Carbohydrate transport and metabolism]

Regulator: Cra
Category: Carbon Metabolism
Overlap with the known regulon: precision 73%, recall 14%
